Set: mir517a
Organism: Homo sapiens
Source: Harmonizome dataset GeneRIF Biological Term Annotations
Set type: biological term
Association: gene-biological term associations from literature-supported statements describing functions of genes
Measurement: association by literature curation

Genes (7):
MIR519A1, MIR21, MIR371A, MIR517C, PTK2B, MIR512-1, MIR517A
